# postsynaptic specialization membrane of symmetric synapse

Organism: Macaca mulatta
Source: Gene Ontology annotations
Aspect: cellular component
Evidence codes: IEA electronic annotation

The membrane component of the postsynaptic specialization of a symmetric synapse. This is the region of the postsynaptic membrane in which the population of neurotransmitter receptors involved in synaptic transmission are concentrated.

Genes annotated directly (1):
- MKLN1 (muskelin 1): is active in, IEA

Identifier: GO:0099164
Parent terms: is a postsynaptic specialization membrane; part of postsynaptic specialization of symmetric synapse
